SCO2 (Homo sapiens): relations recorded in curated interaction databases

SCO2 interacts with AIFM1 (IntAct/BioGRID) [PMID 29568061, 34079125]; APP (BioGRID) [PMID 21832049]; ARMC6 (IntAct/BioGRID) [PMID 26496610, 33961781]; ATP6V1E1 (BioGRID) [PMID 22939629]; AURKA (BioGRID) [PMID 32989298]; BRD1 (BioGRID) [PMID 31753913]; BRPF3 (BioGRID) [PMID 31753913]; C15orf48 (BioGRID) [PMID 27499296]; CCNF (BioGRID) [PMID 36114006]; CDC25C (BioGRID) [PMID 27432908]; CDV3 (BioGRID) [PMID 22939629]; CEP162 (IntAct/BioGRID) [PMID 26638075]; CIDEB (IntAct/BioGRID) [PMID 32296183]; CISD3 (BioGRID) [PMID 27499296]; COA6 (BioGRID) [PMID 25959673]; COQ9 (BioGRID) [PMID 27499296]; COX17 (IntAct/DIP) [PMID 18458339]; CTSL (BioGRID) [PMID 34709727]; CUL3 (IntAct/BioGRID) [PMID 21145461, 35563538]; DCLK2 (IntAct/BioGRID) [PMID 32707033]; DDX39A (BioGRID) [PMID 32393512]; DIABLO (BioGRID) [PMID 32877691]; DNAJB6 (BioGRID) [PMID 33957083]; DNAJB8 (BioGRID) [PMID 33957083]; DYRK1B (IntAct/BioGRID) [PMID 32707033].
SCO2 interacts with EGFR (IntAct/BioGRID) [PMID 35384245]; EGLN3 (BioGRID) [PMID 26972000]; EP300 (BioGRID) [PMID 33742100]; EPHA5 (IntAct/BioGRID) [PMID 35384245]; ERBB2 (IntAct/BioGRID) [PMID 35384245]; ESR2 (BioGRID) [PMID 29509190]; EXD2 (BioGRID) [PMID 32877691]; EYA2 (BioGRID) [PMID 28675297]; EYA4 (BioGRID) [PMID 27432908, 28675297]; F12 (BioGRID) [PMID 33961781]; FOXA1 (BioGRID) [PMID 30572598]; GPD1 (BioGRID) [PMID 33961781]; HECTD1 (BioGRID) [PMID 33711283]; HERC2 (BioGRID) [PMID 25476789]; HHIPL1 (BioGRID) [PMID 33961781]; HIF1AN (BioGRID) [PMID 26972000]; HSCB (IntAct/BioGRID) [PMID 28380382]; IGF1R (IntAct/BioGRID) [PMID 35384245]; ILK (IntAct/BioGRID) [PMID 23455922]; IMMP1L (IntAct/BioGRID) [PMID 31617661]; INSR (IntAct/BioGRID) [PMID 35384245]; IRAK1 (IntAct/BioGRID) [PMID 32707033]; LMBR1L (BioGRID) [PMID 31073040]; LRRK2 (IntAct) [PMID 31046837]; MAD2L2 (BioGRID) [PMID 30022168].
SCO2 interacts with MAGEA10 (IntAct/BioGRID) [PMID 26496610]; MAP3K3 (IntAct) [PMID 14743216]; MET (IntAct/BioGRID) [PMID 35384245]; METTL14 (BioGRID) [PMID 36597993]; MRPL53 (BioGRID) [PMID 22939629]; MT-CO2 (BioGRID) [PMID 25959673]; MTM1 (BioGRID) [PMID 27432908]; MTMR12 (BioGRID) [PMID 27432908]; MTMR14 (BioGRID) [PMID 27432908, 28675297]; MTMR4 (BioGRID) [PMID 27432908]; MYC (IntAct/BioGRID) [PMID 21150319]; NDUFA4 (BioGRID) [PMID 27499296]; NDUFA7 (BioGRID) [PMID 22939629]; NDUFB8 (BioGRID) [PMID 33961781]; NEDD1 (BioGRID) [PMID 23443559]; NONO (BioGRID) [PMID 22939629]; NTRK1 (IntAct/BioGRID) [PMID 35384245]; NTRK3 (IntAct/BioGRID) [PMID 35384245]; NUBP2 (BioGRID) [PMID 33961781]; OPA3 (BioGRID) [PMID 27499296]; OPTN (BioGRID) [PMID 31723608]; P2RY6 (IntAct/BioGRID) [PMID 30833792]; PARL (IntAct/BioGRID) [PMID 31617661]; PEX19 (BioGRID) [PMID 33961781]; PHKG2 (IntAct/BioGRID) [PMID 23455922].
SCO2 interacts with PIN4 (BioGRID) [PMID 22939629]; PKN3 (IntAct/BioGRID) [PMID 32707033]; PLEKHA4 (BioGRID) [PMID 31091453]; PPEF1 (IntAct/BioGRID) [PMID 28330616]; PPIB (BioGRID) [PMID 22939629]; PQBP1 (BioGRID) [PMID 22939629]; PTPN22 (BioGRID) [PMID 27432908]; PTPRN (BioGRID) [PMID 27432908]; RIDA (BioGRID) [PMID 22939629]; RIPK4 (IntAct/BioGRID) [PMID 26972000]; RNF123 (BioGRID) [PMID 29676528]; RPS6KA5 (IntAct/BioGRID) [PMID 32707033]; SBDS (BioGRID) [PMID 22939629]; SCO1 (IntAct/BioGRID) [PMID 29568061]; SCP2 (BioGRID) [PMID 22939629]; SEPTIN9 (BioGRID) [PMID 22939629]; SFXN1 (BioGRID) [PMID 34079125]; SLC15A3 (IntAct/BioGRID) [PMID 30833792]; SLC16A11 (IntAct) [PMID 28666119]; SLC25A12 (BioGRID) [PMID 32877691]; SLC25A51 (BioGRID) [PMID 32877691]; SMARCB1 (IntAct) [PMID 30108113]; SP100 (BioGRID) [PMID 31753913]; SPR (BioGRID) [PMID 22939629]; SRPRB (BioGRID) [PMID 22939629].
SCO2 interacts with STK33 (IntAct/BioGRID) [PMID 32707033]; STK38L (IntAct) [PMID 30108113]; STOM (BioGRID) [PMID 22939629]; STX7 (BioGRID) [PMID 22939629]; STYXL1 (BioGRID) [PMID 28675297]; SUGP1 (BioGRID) [PMID 22939629]; TAF1 (BioGRID) [PMID 31753913]; TANGO2 (BioGRID) [PMID 22939629]; TBC1D32 (BioGRID) [PMID 32060556]; TGOLN2 (IntAct/BioGRID) [PMID 29568061]; THY1 (BioGRID) [PMID 22939629]; TIAL1 (BioGRID) [PMID 22939629]; TIMM44 (BioGRID) [PMID 22939629]; TJP1 (BioGRID) [PMID 22939629]; TMPRSS4 (BioGRID) [PMID 34709727]; TOP3B (BioGRID) [PMID 34709727]; TP53 (BioGRID) [PMID 23443559]; TRIM33 (BioGRID) [PMID 31753913]; TSHR (BioGRID) [PMID 33961781]; TUBA1A (IntAct/BioGRID) [PMID 29568061]; TUBGCP2 (BioGRID) [PMID 23443559]; TUBGCP3 (BioGRID) [PMID 23443559]; UBE4B (BioGRID) [PMID 22939629]; VDAC3 (BioGRID) [PMID 22939629]; WIPI1 (BioGRID) [PMID 33499712].
SCO2 interacts with ZRANB1 (BioGRID) [PMID 35944360].